Organism: Homo sapiens
Source: Enrichr library Rummagene signatures
Set type: gene sets mined from supplementary tables of open-access papers
Resource: https://rummagene.com/

Labelled up (526):
PMAIP1, LY6E, CRACR2B, SLC2A12, KYAT3, SCNN1B, USF1, CLIC1, LGALS9B, TRIM25, ATXN3, ISG15, ZNFX1, USP25, ARHGEF3, PLAG1, PARP14, SPTLC2, GBP3, TRIM69, ARRDC4, CCL8, APOBEC3H, CXCL9, PIK3AP1,
MAX, C1S, PRRG2, CPNE8, DENND2B, NAMPT, NFAM1, ZNF710, LYPD6B, MOCOS, UBE2L6, SNAI2, IFNAR2, GSAP, ADRB2, TLR3, TCAF2C, PRKCD, BLVRB, HLA-DRB5, ZCCHC24, ETV6, OAS3, MX1, SLC24A1,
GPIHBP1, IFI35, SLC7A11, USP42, TMEM50A, CSRNP1, PCDHGA1, MX2, APOBEC3G, SHISA5, IL4I1, ICAM1, ATOX1, ACSL5, FLT3LG, HLA-DRA, CALCOCO2, USP18, APAF1, PARP10, CD47, ITPRIP, DHX58, C1RL, RBM43,
MORC3, ZFP36L1, MAFF, HERC6, LGALS8, NOD1, RNASEL, ACSL1, XAF1, CMPK2, CDH1, PNPT1, F11R, GATA3, CXCL10, ALPK3, SOCS1, ZCCHC2, TRIM38, GPBAR1, IL15, ADAR, APOL6, ZER1, IFIT3,
PGM2L1, SPTBN5, TBX1, BST2, PITX2, DDX60, TPMT, LAP3, BHLHE41, GAB1, SFMBT1, RBM20, CLDN23, SLC43A2, KHNYN, PRAG1, WDR25, PLEKHM3, STAT2, SCNN1G, FOXS1, CCDC69, E2F2, TUT7, TRIM21,
SECTM1, ARHGAP20, COQ8A, RSAD2, SAMHD1, PDE2A, ARID5A, TNFRSF11A, CSF1, PLEKHA4, SPATC1, RFFL, PSMB8, KLF1, CARD19, IL12A, TNFSF15, GLI2, DAXX, APOBEC3D, GGCT, MYD88, NHSL1, WARS1, MAPKAPK2,
OASL, CYP27A1, CREM, RNF114, TMEM140, SLC5A12, PRNP, ENTPD4, LMO2, DUSP10, SQOR, SLC2A14, PARP9, RASSF5, SLFN13, MAP3K8, FAS, TOX3, SLCO5A1, TENT5A, RFX5, PWWP2A, CCL2, ERAP1, IRF1,
DYRK3, PDGFRA, TRIM14, PANX1, CTSS, SIRT1, THBD, COL28A1, DNAJC13, TAPBP, CYP2C18, EIF2AK2, USP41P, CASP8, ENPP4, LGALS9, PARP11, IRF2, DUSP5, GCH1, DGAT2, BPI, REC8, PCGF5, ANGPTL6,
HLA-DRB3, OAS1, UBD, TMEM171, ADM, SYNE2, PLEKHA7, TRIM26, LGALS3BP, ATOSA, MLKL, TCIRG1, ASPHD2, OTUD4, NOSIP, CTRL, TICAM2, STYX, SLC25A30, GBP1, PSMB10, ZNF367, ELF1, UBA7, RBCK1,
KLHL21, RAB39A, F2RL2, RBM38, RAB8B, RNF213, RIPK1, GSDMD, ADA, RTP4, ADORA2A, TLR2, DGKG, DRAM1, PARP8, GRIPAP1, MARCHF5, PPM1K, IFITM3, GRINA, MAP3K6, VCPIP1, TGM2, ATF3, SLC2A3,
RUNX3, BATF3, PML, PRDM1, IRF5, SCN9A, ENDOD1, HLA-DQA2, CIITA, KANK4, FARP2, BAK1, EPHB3, TSPAN2, CD274, GBP2, DDX24, ZBTB42, ANKRD2, AVPI1, RGMB, USP15, RNF19B, TMCC3, JAZF1,
AFAP1L2, ANKFY1, LRRC66, MXD1, MECOM, HLA-DRB4, HAVCR2, SYNE3, CBR3, CHCHD7, GALM, HBEGF, HAVCR1, CD40, EIF4E1B, TAP2, SP140L, CCDC71L, TNFRSF1B, TRRAP, GBP7, CCDC121, GPCPD1, DNAJA1, PXK,
HLA-DMA, KDM3A, SP100, TOR1B, TBPL1, JADE2, AZI2, ZFP41, ZC3HAV1, ABCD1, DCLK3, STARD8, IL12RB1, IFI27L2, RAB27A, RIGI, TAP1, ASAP3, B2M, EPSTI1, SERPING1, SP110, INKA1, GM2A, PARP16,
PNP, TAF4B, PCNX1, CXCL11, TMPRSS2, CYP2C19, MCL1, HLA-DQA1, SAP30, MFSD12, TM2D2, TRIM56, HLA-DRB1, CDHR5, EHD4, CREBRF, NDRG1, DAPP1, NEURL3, CBLN3, IFIT1B, MAMLD1, PIGR, PPFIBP1, SNRK,
SAT1, OGFR, NFIX, TTC39B, B3GNT9, TOR1AIP1, COQ8B, ISG20, ECPAS, BMAL1, ABTB2, IRF2BPL, CD74, IL15RA, PLXNA3, FGL2, ABL2, IFIH1, APOBEC3B, TREX1, KSR1, IRF4, IKBKE, RABGAP1L, DENND2D,
CDKN1A, CPEB3, CCNQ, TRAFD1, PLSCR1, JAK2, RICTOR, CNDP2, FBXW11, SYTL3, MMP25, CNP, SMARCA5, SMAP2, SMAGP, UBE2J1, PDE7A, NLRC5, ITPKA, BATF2, STAT1, AAK1, SERTAD1, ASB13, DTX3L,
SLFN11, GBP5, DUSP6, PNKD, CYB561A3, IL6, GPR83, CCL5, MST1R, IFI27, C1R, PSME2, IGFBP3, C1QB, TCEANC2, UGCG, VRK3, PARP12, GIMAP4, LYSMD2, IRF9, MOB3C, GMPR, BAZ2A, TOR3A,
IDO1, EFR3A, NT5C3A, APOBEC3F, RNF24, AEN, IL23A, TNFSF13B, PPP4R4, SAMD9L, HILPDA, SLC13A3, C2, USP43, TAPBPL, PALM2AKAP2, ZCWPW2, ZBP1, IRF8, SYNPO, ACKR4, PRICKLE4, ATXN7, FIBIN, MIER1,
CTSO, TNFSF10, LY6H, MSX1, IFI27L1, CFLAR, SPATA13, NR3C1, IFIT1, N4BP1, LGMN, CMTR1, MYCBP2, ANKRD35, IQUB, BTC, SELENOK, LCAT, PLSCR3, NMI, OAS2, LRP10, RASGEF1A, SLC31A2, RARS1,
IFITM2, ITSN1, SLC25A28, IRF7, IDH1, MR1, GBP4, IL17RC, RIPK2, CYP2C9, TEX264, MPZ, RAB19, HELZ2, PDCD1LG2, CDHR2, SLC15A3, SLFN14, MAP3K1, TRANK1, TCAF2, DLL1, PAX8, NSD3, PTGIR,
DGKI, COMP, LGALS9C, CAST, STAT3, PCSK7, MSRB1, EXOC3L4, GTF2B, TDRD7, SP140, NUB1, INPP5K, RHOF, GRAMD2B, ZNHIT6, FZD5, VCAM1, PHACTR4, LHFPL2, SIX1, IFIT2, SOX9, PSMB9, TRAF5,
STX11

Gene list: PMC5549907-pone.0182866.s002.xlsx-Up-regulated Genes WT-PaKiT03-Table S2 All The Up-Regulated Genes In Wild-Type PaKiT03 Cells After IFN-α3 Treatment
Study: PMC5549907
